# PMC4521181-oncsis201520x8.pdf-172-CAMK2B CAMK2B

Organism: Homo sapiens
Source: Enrichr library Rummagene kinases
Set type: gene sets mined from supplementary tables of open-access papers
Resource: https://rummagene.com/

Genes (71):
- AADAT (aminoadipate aminotransferase)
- ACY3 (aminoacylase 3)
- AKAP6 (A-kinase anchoring protein 6)
- ARMCX1 (armadillo repeat containing X-linked 1)
- ATP6AP2 (ATPase H+ transporting accessory protein 2)
- C8G (complement C8 gamma chain)
- CCDC85A (coiled-coil domain containing 85A)
- CCDC93 (CCC complex scaffolding subunit CCDC93)
- CCL26 (C-C motif chemokine ligand 26)
- CD163 (CD163 molecule)
- CD3E (CD3 epsilon subunit of T-cell receptor complex)
- CHST9 (carbohydrate sulfotransferase 9)
- COMMD10 (COMM domain containing 10)
- CPQ (carboxypeptidase Q)
- CRADD (CARD and death domain containing adaptor protein)
- CRYL1 (crystallin lambda 1)
- CXCR4 (C-X-C motif chemokine receptor 4)
- DCT (dopachrome tautomerase)
- DHTKD1 (dehydrogenase E1 and transketolase domain containing 1)
- DNAJC5G (DnaJ heat shock protein family (Hsp40) member C5 gamma)
- DTNB (dystrobrevin beta)
- ETFDH (electron transfer flavoprotein dehydrogenase)
- GAS7 (growth arrest specific 7)
- GCA (grancalcin)
- GOLGA5 (golgin A5)
- GPA33 (glycoprotein A33)
- GRPEL1 (GrpE like 1, mitochondrial)
- HACD3 (3-hydroxyacyl-CoA dehydratase 3)
- HBQ1 (hemoglobin subunit theta 1)
- HMMR (hyaluronan mediated motility receptor)
- ITFG2 (integrin alpha FG-GAP repeat containing 2)
- JMJD4 (jumonji domain containing 4)
- LAP3 (leucine aminopeptidase 3)
- LRP11 (LDL receptor related protein 11)
- MAJIN (membrane anchored junction protein)
- MAN2A2 (mannosidase alpha class 2A member 2)
- MPHOSPH6 (M-phase phosphoprotein 6)
- NUP37 (nucleoporin 37)
- OCIAD2 (OCIA domain containing 2)
- OTUD7A (OTU deubiquitinase 7A)
- PAIP1 (poly(A) binding protein interacting protein 1)
- PLB1 (phospholipase B1)
- PRXL2A (peroxiredoxin like 2A)
- PVRIG (PVR related immunoglobulin domain containing)
- RBM11 (RNA binding motif protein 11)
- RELT (RELT TNF receptor)
- SDR39U1 (short chain dehydrogenase/reductase family 39U member 1)
- SESN1 (sestrin 1)
- SESN2 (sestrin 2)
- SHQ1 (SHQ1, H/ACA ribonucleoprotein assembly factor)
- SLC25A27 (solute carrier family 25 member 27)
- SLC45A1 (solute carrier family 45 member 1)
- SLITRK4 (SLIT and NTRK like family member 4)
- SNX4 (sorting nexin 4)
- SRARP (steroid receptor associated and regulated protein)
- SRP19 (signal recognition particle 19)
- STK32C (serine/threonine kinase 32C)
- TARS2 (threonyl-tRNA synthetase 2, mitochondrial)
- TENT5A (terminal nucleotidyltransferase 5A)
- TGM1 (transglutaminase 1)
- TMEM270 (transmembrane protein 270)
- TMEM52 (transmembrane protein 52)
- TOR3A (torsin family 3 member A)
- TRPA1 (transient receptor potential cation channel subfamily A member 1)
- TYW3 (tRNA-yW synthesizing protein 3 homolog)
- UNC13D (unc-13 homolog D)
- UNC5D (unc-5 netrin receptor D)
- UQCRC1 (ubiquinol-cytochrome c reductase core protein 1)
- ZFP57 (ZFP57 zinc finger protein)
- ZNF217 (zinc finger protein 217)
- ZSWIM3 (zinc finger SWIM-type containing 3)

Study: PMC4521181
